GO term: NELF complex
Species: Dictyostelium discoideum
Database: Gene Ontology annotations
Description: A complex of five proteins, designated NELF-A, -B, -C, -D, and -E in human, that can physically associate with RNP polymerase II to induce transcriptional pausing.
Identifier: GO:0032021
Synonyms: negative elongation factor complex
Parent terms: is a transcription elongation factor complex
Aspect: cellular component
Evidence codes: IBA biological aspect of ancestor

Genes annotated directly (2):
- DDB_G0268678 (TH1 family protein): part of, IBA
- DDB_G0284195 (hypothetical protein): part of, IBA
